# SOX21 (SRY-box transcription factor 21)

Organism: Homo sapiens
Source: ChEA3 tissue library, skin
Content: genes co-expressed with the factor in samples of this tissue

Co-expressed genes (300):
EFCC1, CTNND2, POU3F4, POU3F2, AUTS2, SOX1, CNTFR, SPRY1, PRTG, PCDH19, KLHDC8A, VANGL2, POU3F3, GBX2, TMEM200C, CPNE4, CRB2, DPYSL5, EN2, NCAN, LRRC55, SOX3, SEMA5B, RFX4, ILDR2,
PTPRZ1, EPCIP, TRAPPC13P1, RP11-216N14.5, IGDCC3, TMEM151B, GSX1, CELF3, PTPRD, HNRNPUP1, PCDH8, DCC, TOX3, IGFBPL1, LRRC4B, APC2, CNPY1, SMOC1, TTYH1, ST8SIA2, TAAR3P, SPSB4, NES, KCNH8, NEUROG2,
BTBD17, DTX4, PCDH15, LY6H, NKAIN4, H3-3A, KCNC1, LRRTM3, RPRML, RP1-161N10.1, SOX11, TET3, PLCH1, SORBS2, OR5AK4P, ID4, NXPH1, AXIN2, BMP7, CACNG4, SCRT1, PIK3C2B, PKIA, COL2A1, ZNF711,
DCAF12L2, MACROH2A2, PREX1, HNRNPA0, TIAM1, FZD10, QKI, PHYHIPL, PHF10, FGFBP3, PAX5, DBX1, RGMA, NMNAT3, PPM1L, PEG10, GATM, TMEM121B, RTN1, MPP7, KCNQ2, ST6GALNAC5, NMU, DPYSL4, PLEKHG1,
MBTD1, TUBA1A, CCDC177, UNC5CL, HNRNPA3, OTUD7A, PPP4R3A, BASP1P1, BRSK2, SRSF2, KLF5, WSCD1, KIF21A, BCL11B, MARCKSL1, KIF1B, GRIP1, MAGI1, ARGLU1, GREB1, SFPQ, HIPK1, MTTP, KDM2B, CKB,
REEP1, PLAGL1, CCNJ, CDX4, MAF, PTPRN2, ALKAL2, GAP43, FREM1, FXYD6, TMEM178A, LPL, LCE5A, PANK1, P2RY1, ZNF273, LRIT2, WNT16, AADACL2, CTC-398G3.6, MSI1, EGR3, LRIG1, RMND5A, FIGNL2,
MAFB, NAP1L2, GREB1L, LRP4, CACNG7, KLRF2, DBX2, DLG2, CHD7, ITM2B, HNRNPD, CLINT1, MLC1, RHBDL3, SHD, HNRNPK, SEPTIN3, LGALSL, BTC, GRHL2, CCDC152, PARD6G, CLEC2A, DAPL1, MMD2,
AFDN, UNC93A, CXCR4, DLG5, PDCD4, LGI2, CLDN8, BTBD16, GXYLT1P3, TMPRSS11GP, CRMP1, KLK1, UBTD2, FAM135A, ETV3, GDPD2, FGFR2, PCDHB10, ARHGEF35, TSPAN13, PCDHB4, AC025335.1, RP11-364B14.3, RALYL, NEBL,
KLHL14, NECTIN4, HOPX, FBXW7, GCH1, ZNF423, CD1A, PTMA, EFNA2, OR5AK2, VPS36, RP11-35D5.4, HNRNPDL, CELSR2, CRABP1, OTUD1, HAL, OR7E28P, TSPAN11, NAB1, TPRG1, FABP7, RP11-569G9.7, CHODL, BPIFC,
TRA2A, SIAH1, ARL6IP6, CAPZA3, SP8, FZD3, MRFAP1L1, ENDOU, WIF1, KCNJ1, PLAAT1, CTNNBIP1, STOX2, LRRC1, NPY1R, SLC8A3, KL, GPBP1L1, TRIM24, TUBB2B, EN1, LONRF1, PERP, CTXN1, GATA3,
FOXQ1, XK, CYP26B1, CTD-2104P17.1, KRT77, LIFR, HNRNPR, SLC28A3, ZBTB39, MAL2, TNFRSF19, ANGPTL5, HMGN2P6, YTHDC1, LSM14A, OLFM3, RAB14, PCMTD1, PLEKHF2, CPEB3, STMN3, ABLIM1, CPEB2, GLTP, SH3BP2,
KLF11, CD9, ZPR1, PLA2G4D, NIPAL1, GIPC2, CHP2, PGAP1, SH3RF2, NCCRP1, LDLRAD3, ANKRD46, MAP4K5, IL20RA, ZRANB2, KMT2E, ANO1, CYP4X1, SH3D19, MEX3B, CSPG5, RAB6A, CH507-9B2.9, CLEC5A, MMD
